# Insulin-resistance type B

Organism: Homo sapiens
Source: Enrichr library Rare Diseases AutoRIF ARCHS4 Predictions
Set type: genes associated with a disease
Resource: https://amp.pharm.mssm.edu/geneshot/

Genes (200):
TRAF1, VASP, LILRB4, G0S2, SLC15A3, MSC, TNFRSF1B, SPSB1, CTSL, IER3, OSGIN1, TRIM25, ARAP1, ARHGEF10L, C3AR1, LILRB1, NINJ1, FTL, SPI1, CXCL8, SIRPA, APOC1, CAPG, APOC4-APOC2, BCL3,
PLEKHO2, LAMP1, SOD2, SELENOP, NFKB1, DHX58, LILRB5, SERPINA1, FOLR2, CSF1R, F2, MAP2K3, ALDH4A1, RAB5C, RNASE1, ELF4, GNS, CTSZ, ELL, SIGLEC9, STX11, TMEM127, OASL, LACTB, GPR132,
XXBAC-BPG116M5.17, KMO, PIK3AP1, SBNO2, CTSH, ICAM1, MMP19, PAH, LGALS9, CCRL2, PILRA, NPL, GRAMD1A, EHD1, ZC3H12A, UNC93B1, PPIF, HCK, PLAUR, IGF2R, SPHK1, CHMP4B, NAGLU, CXCL3, AMPD3,
LILRB2, SIGLEC1, FURIN, NIPAL4, LITAF, IFI30, ADGRE2, GRINA, MAN2B1, IFNGR2, ACP2, SRC, PRKCD, TNFRSF14, IL1B, POR, CFB, METRNL, SQOR, TLR2, GPR84, AQP9, PSAP, CD14, DRAM1,
ACP5, NFKBIE, IRAK2, INSIG1, IL10RA, HELZ2, OSCAR, RXRA, GM2A, VSIG4, STAB1, OGFR, C5AR1, SLC2A6, CREG1, TCIRG1, CASP5, GRN, CTSA, C1QC, ASGR2, ADORA2A, CTSD, TNFAIP2, ARHGAP31,
NECTIN2, CXCL16, FLVCR2, PFKFB3, RIPK1, HEXB, LGMN, PLEKHM2, LHFPL2, SUSD6, MAPKAPK2, EMILIN2, C1QA, FOSL2, STK40, MOB3C, CYP27A1, RAB20, TNF, GAA, NUCB1, CTSB, RAB7B, NR1H3, SLC43A2,
PTGS2, IL13RA1, SERPINB2, CD4, CCR1, CD68, IL27, TRIP10, PTPN1, ABCD1, SOCS3, RAPGEF1, TICAM1, CD163, TMBIM1, FCGRT, PROC, CD274, TOM1, HNMT, PIM3, CD40, SDF4, DOT1L, CEBPB,
IL1RN, RNF19B, MGAT1, C2, ARHGEF11, SLAMF7, NPC2, CH507-9B2.1, SLCO2B1, NFKB2, ACOD1, TYMP, KHNYN, ACSL1, MYO9B, TPP1, USP12, TNIP1, MMP9, EPOP, AP5B1, CCR5, WDR81, RELB, PIK3R5
